CSF1-CSF1R complex
Gallus gallus, Gene Ontology annotations

A protein complex consisting of a macrophage colony-stimulating factor (CSF1, also called M-CSF) dimer bound to a dimerized receptor (CSF1R, also called FMS). Receptor dimerization requires the presence of the ligand.

Identifier: GO:1990682
Synonyms: CSF1:C-FMS complex; M-CSF:FMS complex; macrophage colony-stimulating factor:receptor complex
Parent terms: is a protein-containing complex
Aspect: cellular component
Evidence codes: IBA biological aspect of ancestor; IEA electronic annotation

Genes annotated directly (1):
- CSF1R (colony stimulating factor 1 receptor): part of, IBA; IEA
